Organism: Homo sapiens
Source: Enrichr library DisGeNET
Set type: genes associated with a disease
Resource: https://www.disgenet.org

Genes (10):
- TRPV4 (transient receptor potential cation channel subfamily V member 4)
- NEFH (neurofilament heavy chain)
- MYOT (myotilin)
- DYSF (dysferlin)
- DNAJB6 (DnaJ heat shock protein family (Hsp40) member B6)
- FLNC (filamin C)
- ADSS1 (adenylosuccinate synthase 1)
- CRYAB (crystallin alpha B)
- LDB3 (LIM domain binding 3)
- ACTA1 (actin alpha 1, skeletal muscle)

Gene list: Muscle fiber splitting
